Organism: Sus scrofa
Source: Gene Ontology annotations
Aspect: molecular function
Evidence codes: IBA biological aspect of ancestor

Genes annotated directly (1):
- DNAJC14 (DnaJ heat shock protein family (Hsp40) member C14): enables, IBA

Further genes annotated to more specific terms (8):
- VPS35 (VPS35 retromer complex component)
- GNAS (GNAS complex locus)
- ARRB2 (arrestin beta 2)
- GNA12 (G protein subunit alpha 12)
- PTGER1
- GNA13 (G protein subunit alpha 13)
- CAV2 (caveolin 2)
- CLIC6 (chloride intracellular channel 6)

GO term: dopamine receptor binding
Binding to a dopamine receptor.
Identifier: GO:0050780
Parent terms: is a G protein-coupled receptor binding
Child terms with annotated genes: D1 dopamine receptor binding (5); D2 dopamine receptor binding (1); D3 dopamine receptor binding (1); D4 dopamine receptor binding (1); D5 dopamine receptor binding (2)
